Organism: Canis lupus familiaris
Source: Gene Ontology annotations
Aspect: molecular function
Evidence codes: IEA electronic annotation

Genes annotated directly (1):
- NTF3: enables, IEA

Further genes annotated to more specific terms (5):
PLCG1, NGF, BDNF, NTF4, FRS2

GO term: neurotrophin receptor binding
Binding to a neurotrophin receptor.
Identifier: GO:0005165
Parent terms: is a cytokine receptor binding
Child terms with annotated genes: nerve growth factor receptor binding (4); neurotrophin TRK receptor binding (2)
